# postsynaptic actin cytoskeleton (GO:0098871)

Organism: Homo sapiens
Source: miEAA, GO Annotations indirect mature

microRNAs (107):
hsa-miR-196a-5p, hsa-miR-324-5p, hsa-miR-4260, hsa-miR-3912-3p, hsa-miR-548ap-3p, hsa-miR-4748, hsa-miR-378a-3p, hsa-miR-100-5p, hsa-miR-3611, hsa-miR-6507-3p, hsa-miR-4289, hsa-miR-1295a, hsa-miR-455-3p, hsa-miR-145-5p, hsa-miR-3529-3p, hsa-let-7a-5p, hsa-miR-548l, hsa-miR-1-3p, hsa-miR-7-1-3p, hsa-miR-5195-3p, hsa-miR-19a-3p, hsa-miR-507, hsa-miR-19b-3p, hsa-miR-548bb-3p, hsa-let-7b-5p,
hsa-miR-127-5p, hsa-miR-520h, hsa-miR-548n, hsa-miR-4477a, hsa-miR-744-5p, hsa-miR-5572, hsa-miR-329-5p, hsa-miR-5698, hsa-miR-6870-3p, hsa-miR-450a-2-3p, hsa-miR-6872-3p, hsa-miR-412-3p, hsa-miR-525-3p, hsa-miR-4328, hsa-miR-4525, hsa-miR-4698, hsa-miR-548ac, hsa-miR-3176, hsa-miR-8063, hsa-miR-382-3p, hsa-miR-6738-3p, hsa-miR-33a-5p, hsa-miR-548h-3p, hsa-miR-432-3p, hsa-miR-218-5p,
hsa-miR-4699-5p, hsa-miR-493-3p, hsa-miR-5681a, hsa-miR-5010-5p, hsa-miR-3973, hsa-miR-6876-3p, hsa-miR-33b-5p, hsa-miR-520g-3p, hsa-miR-493-5p, hsa-miR-937-5p, hsa-miR-124-3p, hsa-miR-524-3p, hsa-miR-544b, hsa-miR-544a, hsa-miR-6751-5p, hsa-miR-326, hsa-miR-548d-3p, hsa-miR-4464, hsa-miR-3613-3p, hsa-miR-1303, hsa-miR-557, hsa-miR-221-3p, hsa-miR-7111-5p, hsa-miR-4665-5p, hsa-miR-644a,
hsa-miR-6870-5p, hsa-miR-6772-5p, hsa-miR-93-3p, hsa-miR-6510-3p, hsa-miR-222-3p, hsa-miR-1307-3p, hsa-miR-548aa, hsa-let-7i-3p, hsa-miR-1200, hsa-miR-506-3p, hsa-miR-4282, hsa-miR-3680-3p, hsa-miR-484, hsa-miR-216a-5p, hsa-miR-320a-3p, hsa-miR-4324, hsa-miR-4723-5p, hsa-miR-5702, hsa-miR-605-5p, hsa-miR-192-3p, hsa-miR-548z, hsa-miR-191-3p, hsa-miR-7-2-3p, hsa-miR-7109-5p, hsa-miR-548t-3p,
hsa-miR-92a-3p, hsa-miR-626, hsa-miR-6803-5p, hsa-miR-16-5p, hsa-miR-1275, hsa-let-7c-5p, hsa-miR-450b-5p
